Gene set: hsa-miR-3178
Species: Homo sapiens
Database: Harmonizome dataset TargetScan Predicted Nonconserved microRNA Targets
Link: http://www.targetscan.org/cgi-bin/targetscan/vert_70/targetscan.cgi?mirg=hsa-miR-3178
Set type: microRNA
Association: target gene-microRNA associations predicted using nonconserved miRNA seed sequences
Measurement: association by computational motif search

Genes (109):
- ZNF835 (zinc finger protein 835)
- FBXO44 (F-box protein 44)
- MYOD1 (myogenic differentiation 1)
- EIF2AK2 (eukaryotic translation initiation factor 2 alpha kinase 2)
- MCF2L2 (MCF.2 cell line derived transforming sequence-like 2)
- APBA1 (amyloid beta precursor protein binding family A member 1)
- FOXD1 (forkhead box D1)
- CLEC4G (C-type lectin domain family 4 member G)
- STAU2 (staufen double-stranded RNA binding protein 2)
- TTLL11 (tubulin tyrosine ligase like 11)
- AQP2 (aquaporin 2)
- OSBPL10 (oxysterol binding protein like 10)
- PSPH (phosphoserine phosphatase)
- CPM (carboxypeptidase M)
- ZNF793 (zinc finger protein 793)
- ZNF816-ZNF321P (ZNF816-ZNF321P readthrough)
- FXYD1 (FXYD domain containing ion transport regulator 1)
- CYP1A2 (cytochrome P450 family 1 subfamily A member 2)
- AUNIP (aurora kinase A and ninein interacting protein)
- AGPAT2 (1-acylglycerol-3-phosphate O-acyltransferase 2)
- DMPK (DM1 protein kinase)
- NRN1 (neuritin 1)
- CELF5 (CUGBP Elav-like family member 5)
- EEF1A2 (eukaryotic translation elongation factor 1 alpha 2)
- ZC3HAV1 (zinc finger CCCH-type containing, antiviral 1)
- CDK5R2 (cyclin dependent kinase 5 regulatory subunit 2)
- NEIL2 (nei like DNA glycosylase 2)
- IFNLR1 (interferon lambda receptor 1)
- FBXL16 (F-box and leucine rich repeat protein 16)
- TRIM6 (tripartite motif containing 6)
- CDC6 (cell division cycle 6)
- ZBTB3 (zinc finger and BTB domain containing 3)
- PPP1R27 (protein phosphatase 1 regulatory subunit 27)
- SLC29A4 (solute carrier family 29 member 4)
- DTX3L (deltex E3 ubiquitin ligase 3L)
- SLC30A2 (solute carrier family 30 member 2)
- CLDN4 (claudin 4)
- PALM (paralemmin)
- TFAP2A (transcription factor AP-2 alpha)
- EMILIN1 (elastin microfibril interfacer 1)
- SPPL2B (signal peptide peptidase like 2B)
- SECTM1 (secreted and transmembrane 1)
- TAFA5 (TAFA chemokine like family member 5)
- HCN2 (hyperpolarization activated cyclic nucleotide gated potassium and sodium channel 2)
- POPDC1 (popeye domain cAMP effector 1)
- MAPKBP1 (mitogen-activated protein kinase binding protein 1)
- SPATA2 (spermatogenesis associated 2)
- CEACAM8 (CEA cell adhesion molecule 8)
- SCD5 (stearoyl-CoA desaturase 5)
- POLR2E (RNA polymerase II, I and III subunit E)
- ATG4B (autophagy related 4B cysteine peptidase)
- SCAMP4 (secretory carrier membrane protein 4)
- MUM1
- CD24 (CD24 molecule)
- UNKL (unk like zinc finger)
- CREM (cAMP responsive element modulator)
- KCNK3 (potassium two pore domain channel subfamily K member 3)
- MSC (musculin)
- SPCS3 (signal peptidase complex subunit 3)
- GPI (glucose-6-phosphate isomerase)
- KCNE5 (potassium voltage-gated channel subfamily E regulatory subunit 5)
- PTGIS (prostaglandin I2 synthase)
- EFHC2 (EF-hand domain containing 2)
- SAMD10 (sterile alpha motif domain containing 10)
- SEPTIN6 (septin 6)
- MACF1 (microtubule actin crosslinking factor 1)
- EVI5L (ecotropic viral integration site 5 like)
- LRFN1 (leucine rich repeat and fibronectin type III domain containing 1)
- WDR1 (WD repeat domain 1)
- CNBP (CCHC-type zinc finger nucleic acid binding protein)
- GNG7 (G protein subunit gamma 7)
- TBC1D24 (TBC1 domain family member 24)
- PEAK3 (PEAK family member 3)
- BEST4 (bestrophin 4)
- GALNT9 (polypeptide N-acetylgalactosaminyltransferase 9)
- CACNG7 (calcium voltage-gated channel auxiliary subunit gamma 7)
- CD3E (CD3 epsilon subunit of T-cell receptor complex)
- PARD6B (par-6 family cell polarity regulator beta)
- BAIAP2 (BAR/IMD domain containing adaptor protein 2)
- SOX7 (SRY-box transcription factor 7)
- MCOLN1 (mucolipin TRP cation channel 1)
- GAB1 (GRB2 associated binding protein 1)
- HSD17B1 (hydroxysteroid 17-beta dehydrogenase 1)
- AMH (anti-Mullerian hormone)
- CORO1C (coronin 1C)
- SEPHS1 (selenophosphate synthetase 1)
- TOR4A (torsin family 4 member A)
- YWHAH-AS1 (YWHAH antisense RNA 1)
- MIDN (midnolin)
- FEZF1 (FEZ family zinc finger 1)
- RAB3IL1 (RAB3A interacting protein like 1)
- ATN1 (atrophin 1)
- AGAP3 (ArfGAP with GTPase domain, ankyrin repeat and PH domain 3)
- HES5 (hes family bHLH transcription factor 5)
- HDAC4 (histone deacetylase 4)
- AGRN (agrin)
- TTBK1 (tau tubulin kinase 1)
- CAMTA2 (calmodulin binding transcription activator 2)
- TLCD3B (TLC domain containing 3B)
- SLC22A17 (solute carrier family 22 member 17)
- PLXNB2 (plexin B2)
- CDC42EP5 (CDC42 effector protein 5)
- EPG5 (ectopic P-granules 5 autophagy tethering factor)
- KLK9 (kallikrein related peptidase 9)
- CRACR2A (calcium release activated channel regulator 2A)
- TMEM259 (transmembrane protein 259)
- CACNA1H (calcium voltage-gated channel subunit alpha1 H)
- PTPRO (protein tyrosine phosphatase receptor type O)
- NFIC (nuclear factor I C)
